Erythrocyte Mean Corpuscular Hemoglobin Test
Homo sapiens, DisGeNET, curated associations

UMLS: C0369183
Class: Laboratory Procedure

Associated genes (13):
- ACADVL (acyl-CoA dehydrogenase very long chain): score 0.30; GENOMICS_ENGLAND; 1 papers
- AGL (amylo-alpha-1,6-glucosidase and 4-alpha-glucanotransferase): score 0.30; GENOMICS_ENGLAND; 1 papers
- SLC25A4 (solute carrier family 25 member 4): score 0.30; GENOMICS_ENGLAND; 0 papers
- ETFA (electron transfer flavoprotein subunit alpha): score 0.30; GENOMICS_ENGLAND; 1 papers
- ETFB (electron transfer flavoprotein subunit beta): score 0.30; GENOMICS_ENGLAND; 1 papers
- ETFDH (electron transfer flavoprotein dehydrogenase): score 0.30; GENOMICS_ENGLAND; 1 papers
- FAH (fumarylacetoacetate hydrolase): score 0.30; GENOMICS_ENGLAND; 1 papers
- GLA (galactosidase alpha): score 0.30; GENOMICS_ENGLAND; 1 papers
- HADHA (hydroxyacyl-CoA dehydrogenase trifunctional multienzyme complex subunit alpha): score 0.30; GENOMICS_ENGLAND; 1 papers
- HADHB (hydroxyacyl-CoA dehydrogenase trifunctional multienzyme complex subunit beta): score 0.30; GENOMICS_ENGLAND; 1 papers
- HFE (homeostatic iron regulator): score 0.30; GENOMICS_ENGLAND; 1 papers
- MLYCD (malonyl-CoA decarboxylase): score 0.30; GENOMICS_ENGLAND; 1 papers
- MYLK2 (myosin light chain kinase 2): score 0.30; GENOMICS_ENGLAND; 0 papers
